MP_DECREASED_SYSTEMIC_ARTERIAL_BLOOD_PRESSURE
Mus musculus, MSigDB 2026.2.Mm, Mammalian Phenotype Ontology

decreased tension of the blood within the systemic arteries

Exact source: MP:0002843

Members (101):
Abcb10, Abcb4, Abcc9, Ace, Ace2, Acta2, Adh5, Adipoq, Adora3, Adra1a, Adra1b, Adra1d, Adrb2, Agt, Agtr1a, Alpk3, Arhgef12, Arsb, Asnsd1, Atp2a2, Atp6ap2, Avpr1a, Bmal1, Bsnd, Calca,
Ckm, Ckmt2, Clcnkb, Clec1b, Cnnm2, Cybb, Cyp11b2, Cyp19a1, Cyp4a14, Dclre1c, Ddc, Dnm1l, Drd3, Dusp1, Egln3, Ephx2, Fgf2, Ghr, Gja5, Gla, Gm12610, Gpsm1, Hcrt, Ighmbp2, Il10,
Irag1, Kcnj1, Kcnj8, Klf3, Lep, Lepr, Mir145a, Myh11, Nlrp6, Nos1, Nos2, Nox1, Npas2, Npr1, Npr3, Or51e1, Oxsr1, Oxt, Pcsk1, Pdc, Pde1a, Phex, Ppara, Pparg, Ppp1r14a,
Ptger1, Ptger2, Ptpn11, Ptprc, Rcn2, Ren1, Rgs5, Rora, Slc12a1, Slc12a2, Slc12a3, Slc39a8, Slc9a3, Spp1, Stk39, Thra, Timp3, Tnfrsf1b, Umod, Vdr, Vim, Wnk1, Wnk3, Wnk4, Wrn,
Zfp36
